Organism: Mus musculus
Source: miEAA, GO Annotations indirect mature

microRNAs (14):
mmu-miR-5101, mmu-miR-223-3p, mmu-miR-17-5p, mmu-miR-425-5p, mmu-miR-692, mmu-miR-1897-5p, mmu-miR-335-3p, mmu-miR-511-3p, mmu-miR-34a-5p, mmu-miR-7b-5p, mmu-miR-181a-5p, mmu-miR-129-5p, mmu-miR-128-3p, mmu-miR-34b-5p

microRNA set: regulation of endothelial tube morphogenesis (GO:1901509)
